# arteriosclerosis

Organism: Mus musculus
Source: Mouse Genome Informatics, Mammalian Phenotype annotations of single-gene genotypes

thickening, hardening and/or loss of elasticity of the walls of arteries

Genes whose perturbation gives this phenotype (5):
- Lpo (lactoperoxidase): Lpo<em1Zlu>/Lpo<em1Zlu> PMID:34127712
- Apoe (apolipoprotein E): Apoe<tm1Unc>/Apoe<tm1Unc> PMID:11045969
- Kl (klotho): Kl<kl>/Kl<kl> PMID:9363890; Kl<kl>/Kl<kl> PMID:15037532
- Prkcd (protein kinase C, delta): Prkcd<tm1Qxu>/Prkcd<tm1Qxu> PMID:11714742
- Tk1 (thymidine kinase 1): Tk1<tm1Vnd>/Tk1<tm1Vnd> PMID:12559842

Further genes annotated to more specific terms (13):
Hps1, Klf15, Ldlr, Mpo, Nos2, Pon1, Pon2, Pon3, Rora, Scarb1, Shc1, Tlr4, Tnfsf4

Identifier: MP:0003991
Synonyms: arterial sclerosis; vascular sclerosis
Parent terms: is a abnormal artery morphology
Child terms with annotated genes: atherosclerotic lesions (15)
